T-cell-specific protein RANTES (CCL5)
Therapeutic Target Database, clinical trial target

Gene: CCL5
Synonyms: Tcellspecific protein RANTES; TCP228; T cellspecific protein P228; T cell-specific protein P228; Smallinducible cytokine A5; Small-inducible cytokine A5; SISdelta; SIS-delta; SCYA5; RANTES(468); Eosinophil chemotactic cytokine; EoCP; D17S136E; CC motif chemokine 5; C-C motif chemokine 5
Class: Cytokine: CC chemokine
Function: Causes the release of histamine from basophils and activates eosinophils. May activate several chemokine receptors including CCR1, CCR3, CCR4 and CCR5. One of the major HIV-suppressive factors produced by CD8+ T-cells. Recombinant RANTES protein induces a dose-dependent inhibition of different strains of HIV-1, HIV-2, and simian immunodeficiency virus (SIV). The processed form RANTES(3-68) acts as a natural chemotaxis inhibitor and is a more potent inhibitor of HIV-1-infection. The second processed form RANTES(4-68) exhibits reduced chemotactic and HIV-suppressive activity compared with RANTES(1-68) and RANTES(3-68) and is generated by an unidentified enzyme associated with monocytes and neutrophils. May also be an agonist of the G protein-coupled receptor GPR75, stimulating inositol trisphosphate production and calcium mobilization through its activation. Together with GPR75, may play a role in neuron survival through activation of a downstream signaling pathway involving the PI3, Akt and MAP kinases. By activating GPR75 may also play a role in insulin secretion by islet cells. Chemoattractant for blood monocytes, memory T-helper cells and eosinophils.

Drugs by highest clinical status
Phase 1: NI-0701 (inhibitor)
